# TG(15:0/20:3(5Z,8Z,11Z)/20:4(8Z,11Z,14Z,17Z))

Organism: Homo sapiens
Source: Harmonizome dataset HMDB Metabolites of Enzymes
Set type: metabolite
Association: protein-metabolite associations by manual literature curation
Measurement: association by literature curation

Genes (34):
MGLL, MOGAT3, P4HB, MOGAT2, MTTP, CEL, LIPG, SLC27A1, CPT1B, PNPLA4, CETP, CPT1A, DGAT2, LIPC, PNPLA3, APOA5, APOB, LIPE, LIPA, APOA4, LIPF, PNLIP, CES1, CPT2, PLB1,
DGAT1, MOGAT1, APOA1, APOC3, LPL, PNLIPRP1, PNLIPRP2, CD36, APOE

Link: http://www.hmdb.ca/metabolites/HMDB43332
